# Spinocerebellar tract degeneration

Organism: Homo sapiens
Source: Human Phenotype Ontology gene annotations

Genes with this phenotype in their diseases (9):
- TDP1 (tyrosyl-DNA phosphodiesterase 1): Spinocerebellar ataxia with axonal neuropathy type 1 (ORPHA:94124, frequent)
- PRKAR1B (protein kinase cAMP-dependent type I regulatory subunit beta): PRKAR1B-related neurodegenerative dementia with intermediate filaments (ORPHA:412066)
- ATXN3 (ataxin 3): Machado-Joseph disease (OMIM:109150); Machado-Joseph disease type 1 (ORPHA:276238, frequent); Machado-Joseph disease type 3 (ORPHA:276244, frequent); 1 more
- PLP1 (proteolipid protein 1): hereditary spastic paraplegia 2 (OMIM:312920)
- REPS1 (RALBP1 associated Eps domain containing 1): neurodegeneration with brain iron accumulation 7 (OMIM:617916, 1/2)
- ATXN1 (ataxin 1): spinocerebellar ataxia type 1 (OMIM:164400)
- GJB1 (gap junction protein beta 1): X-linked progressive cerebellar ataxia (ORPHA:1175, frequent)
- GCLC (glutamate-cysteine ligase catalytic subunit): Glutamate-cysteine ligase deficiency (ORPHA:33574, very frequent)
- ATXN2 (ataxin 2): spinocerebellar ataxia type 2 (OMIM:183090)

Further genes annotated to more specific terms (1):
- MAN2B1 (mannosidase alpha class 2B member 1)

Identifier: HP:0002503
Synonyms: Degeneration of the spinocerebellar tracts; Spinocerebellar degeneration
Parent terms: is a Abnormal spinocerebellar tract morphology
Child terms with annotated genes: Late-onset spinocerebellar degeneration (1); Spinocerebellar tract disease in lower limbs (1)
